Organism: Candida parapsilosis CDC317
Source: Gene Ontology annotations
Aspect: biological process
Evidence codes: IEA electronic annotation

Genes annotated directly: acts upstream of or within, IEA (6):
ACO2, CPAR2_108650, CPAR2_201820, CPAR2_203600, CPAR2_207190, CPAR2_601990

Further genes annotated to more specific terms (24):
- tA(UGC)3mt
- tC(GCA)2mt
- tD(GUC)6mt
- tE(UUC)5mt
- tF(GAA)4mt
- tG(UCC)3mt
- tH(GUG)3mt
- tI(GAU)1mt
- tK(UUU)4mt
- tL(UAA)3mt
- tL(UAG)1mt
- tM(CAU)5mt
- tM(CAU)6mt
- tN(GUU)4mt
- tP(UGG)4mt
- tQ(UUG)4mt
- tR(ACG)3mt
- tR(UCU)4mt
- tS(GCU)2mt
- tS(UGA)3mt
- tT(UGU)3mt
- tV(UAC)2mt
- tW(UCA)1mt
- tY(GUA)4mt

GO term: mitochondrial translation
The chemical reactions and pathways resulting in the formation of a protein in a mitochondrion. This is a ribosome-mediated process in which the information in messenger RNA (mRNA) is used to specify the sequence of amino acids in the protein; the mitochondrion has its own ribosomes and transfer RNAs, and uses a genetic code that differs from the nuclear code.
Identifier: GO:0032543
Synonyms: mitochondrial protein anabolism; mitochondrial protein biosynthesis; mitochondrial protein formation; mitochondrial protein synthesis; mitochondrial protein translation
Parent terms: is a translation; part of mitochondrial gene expression
Child terms with annotated genes: mitochondrial translational elongation (24)
